Organism: Mus musculus
Source: miEAA, GO Annotations indirect mature

microRNAs (3):
- mmu-miR-129-5p
- mmu-miR-450b-5p
- mmu-miR-692

microRNA set: positive regulation of synaptic transmission, glycinergic (GO:0060094)
